Gene list: myocardial infarct; cholesterol, hdl; triglycerides; atherosclerosis, coronary; macular degeneration; colorectal cancer
Species: Homo sapiens
Database: Harmonizome dataset GAD Gene-Disease Associations
Description: disease cluster belonging to disease group cancer (Genetic Association Database)
Set type: disease
Association: gene-disease associations curated from genetic association studies
Measurement: genetic association by data aggregation from genome-wide association and other genetic association studies

Genes (15):
ACE, AGT, AGTR1, APOB, APOC3, APOE, CBS, CETP, F2, F5, ITGB3, LPL, MTHFR, PON1, SELE
